# ATF6B (activating transcription factor 6 beta)

Organism: Homo sapiens
Source: ChEA3 tissue library, retina
Content: genes co-expressed with the factor in samples of this tissue

Co-expressed genes (300):
ZMIZ2, RXRB, RING1, DOK4, MYL6B, OSBPL7, PLPPR2, ERBB2, MEN1, HDAC10, MAN1B1, STARD3, SIX5, AAAS, AGPAT1, MAGED1, MOSPD3, NME4, PRKCSH, DELE1, IVD, TATDN2, WDR6, TTYH3, MAPK7,
NECTIN2, SELENON, DYNLL1, PIGT, SUMF2, NT5DC2, NCKAP5L, EFEMP2, TOP3B, PTK7, PDGFRB, SH2B1, NPEPL1, TSC2, CHST14, NFATC4, FAM234A, ATOSB, BANF1, SRC, SGSM2, DXO, QARS, TMEM150A, STK36,
ACAA1, PCED1A, YIPF3, LOXL1, PHF23, PLXNB1, ARAP1, TMED9, TADA3, SCRN2, CRELD1, SUFU, PPIL2, DPAGT1, MOGS, TP53I3, CHTF8, ARSA, APEX1, NRBP2, FGD1, ARMCX6, ORAI3, DDOST, APH1A,
SLC39A13, TAF1C, SMO, SLC38A10, HOMER3, IL17RC, PPIB, OBSL1, IZUMO4, ZSWIM8, FKBP10, CD276, EFNA4, CSNK1E, GBA1, CCDC74B, SF3A2, SAMD10, CCDC97, ACADVL, ATP5MC2, SSR2, MAP3K12, ITGA7, PLOD1,
PCGF2, CUL7, TBC1D13, PIGG, ABCC10, AL513523.1, AL513523.2, BRK1, WBP1L, CADM4, P3H3, SLC75A1, ZGLP1, UBAC2, B4GALT7, FOXP4, ZNF512B, AKT2, SYMPK, CCDC61, CNOT12, P3H1, UNC45A, ERGIC3, FAM89B,
TMEM214, U2AF2, FAM171A1, SPPL2B, RBM4, INO80B-WBP1, NCSTN, GSTT2B, NAGLU, PTOV1, NANOS3, FZD2, MAN2B1, SLC39A7, DMPK, RP4-669L17.8, POMT1, TMEM198B, PIANP, PLXNB3, IDUA, SF3B4, SULT1A3, LTBP3, INPPL1,
PRPF19, CNPY3, TRMT2A, OST4, MTHFSD, VSIG10L, TRIM28, GRAMD1A, TRPT1, STRN4, ANAPC2, SDF4, ADAMTS13, TRPC4AP, AAR2, ERP29, VPS52, GRN, MXD4, LMAN2L, FHIP2B, LZTR1, TMEM253, PRRC2A, RUSF1,
MARVELD1, SKIC2, SCARF2, SHB, CYBC1, RP13-512J5.1, RANBP10, COQ8B, CYB5R3, DBN1, AP2M1, ABL1, EDC3, MEGF8, DVL3, NUCB1, TGFB1, TLDC2, LMF2, PTPA, RPL10, TMEM256-PLSCR3, RFNG, ZNF581, ZDHHC8,
INTS11, ERCC2, SSH3, SLC35B2, PGLS, TMEM129, UBXN1, CERCAM, PGD, PTTG1IP, TMUB2, CEL, KMT2B, SEC11A, BCAR1, MOV10, GANAB, LAMB2, TEPSIN, ERAL1, LZTS2, PHETA1, CHPF, CTDSP1, BCRP3,
OSTC, EXOC7, MAN2C1, SERF2, KCTD11, TM9SF1, CCDC71, SMARCD3, CAP2, POFUT2, SIN3B, XXYLT1, ARHGEF17, POGLUT2, STK16, ERCC1, CSNK1D, ZFAND3, G6PC3, SLC12A4, TNS3, LRRC41, PIK3R2, MED24, GIT1,
TRIM46, SSR4, PIH1D1, HEXA, RNF224, RECQL5, EI24, IDH2, CHID1, NRM, ZDHHC9, MGAT4B, GLB1, C11orf68, SKI, SPATA20, GNG5, ZNF446, RPLP1, ATP13A1, URM1, RNF123, SLC67A1, SHISA5, BMP4,
SEC61B, PLXNA3, CTDNEP1, ADCY6, MAPKBP1, FAM32A, TMEM115, UBE2CP2, BCAM, PF4V1, SMPD1, TCTN3, MFAP2, TMEM179B, GSTT2, AKT1S1, MLLT1, USP21, LEPROT, RPS16, VPS9D1, SIDT2, AGAP3, CNPY2, SDF2
